# acetylcholine receptor signaling pathway

Organism: Xenopus tropicalis
Source: Gene Ontology annotations
Aspect: biological process
Evidence codes: IBA biological aspect of ancestor; IEA electronic annotation

The series of molecular signals generated as a consequence of an acetylcholine receptor binding to one of its physiological ligands.

Genes annotated directly (1):
- chrm3 (cholinergic receptor, muscarinic 3): acts upstream of or within, IEA

Genes annotated directly: involved in, IBA (12):
chrnb4, chrnb2, chrnd, LOC101732933, chrna4, chrnb1, chrne, chrnb3, chrng, chrna6, chrna5, chrna1

Further genes annotated to more specific terms (19):
hrh4.d1, gnaq, LOC116411747, chrm5, hrh4.f6, chrm4, LOC116411746, hrh4.f7, hrh4.f1, hrh4.f5, gna11, hrh4.e1, LOC116411749, chrm2, hrh4.f2, chrm1, LOC116411748, hrh4.g3, hrh4.g1

Identifier: GO:0095500
Synonyms: acetylcholine receptor signalling pathway
Parent terms: is a postsynaptic signal transduction; part of cellular response to acetylcholine
Child terms with annotated genes: G protein-coupled acetylcholine receptor signaling pathway (20)
